positive regulation of cytokine production (GO:0001819)
Homo sapiens, miEAA, GO Annotations mature

microRNAs (2):
- hsa-miR-21-5p
- hsa-miR-182-5p
